# lamellipodium assembly

Organism: Homo sapiens
Source: Harmonizome dataset GO Biological Process Annotations 2025
Set type: biological process
Association: gene-biological process associations from curated gene annotations
Measurement: association by literature curation

Formation of a lamellipodium, a thin sheetlike extension of the surface of a migrating cell. (Gene Ontology, GO_0030032)

Genes (26):
- WHAMM (WASP homolog associated with actin, golgi membranes and microtubules)
- CARMIL1 (capping protein regulator and myosin 1 linker 1)
- CYFIP1 (cytoplasmic FMR1 interacting protein 1)
- KIT (KIT proto-oncogene, receptor tyrosine kinase)
- VCL (vinculin)
- ARHGEF6 (Rac/Cdc42 guanine nucleotide exchange factor 6)
- CDH13 (cadherin 13)
- RHOD (ras homolog family member D)
- CCDC88A (coiled-coil and HOOK domain protein 88A)
- SPATA13 (spermatogenesis associated 13)
- P2RY12 (purinergic receptor P2Y12)
- ABLIM2 (actin binding LIM protein family member 2)
- DMTN (dematin actin binding protein)
- ARFIP2 (ARF interacting protein 2)
- PTPRU (protein tyrosine phosphatase receptor type U)
- RNASE1 (ribonuclease A family member 1, pancreatic)
- SPEF1 (sperm flagellar and cilia associated 1)
- ARHGEF7 (Rho guanine nucleotide exchange factor 7)
- ARHGEF4 (Rho guanine nucleotide exchange factor 4)
- SRGAP2 (SLIT-ROBO Rho GTPase activating protein 2)
- PARVB (parvin beta)
- ABLIM1 (actin binding LIM protein 1)
- ITGB1 (integrin subunit beta 1)
- ABLIM3 (actin binding LIM protein family member 3)
- GOLPH3 (golgi phosphoprotein 3)
- S1PR1 (sphingosine-1-phosphate receptor 1)

Link: http://amigo.geneontology.org/amigo/term/GO:0030032
